ZNF135 (zinc finger protein 135)
Homo sapiens, ChEA3 tissue library, fibroblast

Content: genes co-expressed with the factor in samples of this tissue

Co-expressed genes (300):
AF013593.1 AC004920.2 MTCO1P27 HMGB1P19 LRRC74BNL RP11-162O12.1 PATE3 KRT8P24 CYP4A22 RP11-193H5.7 RP13-672B3.2 CYP27C1 RP11-640N20.1 DNAI7 RP11-820K3.4 PAEP NEURL1 CTAGE8 TAS2R13 RPL12P20 INHBC DNAJC19P7 RP11-834C11.7 NDUFB4P3 CTC-260E6.12
RNF183 CAPN14 RP3-520B18.1 FUT6 HHIPL2 RPS3P1 CTD-2501B8.1 PCDHGA8 ECT2L RP11-158L12.2 RP11-1023L17.1 SHCBP1L PDXDC2P AL357140.1 TRIM64 PINLYP RSPH10B2 SLC4A8 ZNF662 RSPH10B PPIAL4F HYAL3 RP11-332O19.2 RP11-10I6.2 AC011290.5
RPL23AP78 SAR1A AC011295.1 ACOT6 CXCL17 U82670.9 USP15 CSNK1A1 TXNDC8 MISFA RP11-266L9.1 RP5-1065J22.4 SNRPGP9 RP11-339B9.1 THAP3 FMC1 RP11-106J23.1 KANSL2 G6PC1 RP11-231P20.2 PRDM10 NR1I3 KB-1205A7.1 RP11-288E14.2 OTULIN
CH17-39B16.1 AC005281.1 RP11-815I9.5 ZNF37CP PTPN7 LILRB5 GLRXP3 RP11-73B8.1 DEPDC4 ZDHHC8BP CR1 CTC-539A10.7 DNAAF1 SFTPB CALML6 FNIP1 SRIP2 GGT6 CFAP97D1 GTF2IP7 CACYBPP1 CTD-2301A4.3 CTD-2194F4.2 DPYSL2 RP11-438O11.1
AGBL1 IL23R NOC3L PXK C6orf163 SLC47A2 RP11-315D13.1 PTGR2 CNBD2 GLRX3P2 RUNX1T1 GCNT4 TNFSF14 NDUFA5P11 CIROZ RP11-111F16.2 CFAP107 WNT9B TASL MDS2 FADS6 PPP1CB RPL7AP33 IZUMO1 RP11-51C14.1
LY6G5B NPHS1 RP11-466F5.6 PLA2G2D GRM7 RPL12P36 AC009274.6 RP11-484D2.3 C2orf81 NYAP2 WBP2NL LIX1L RASSF4 AC066615.1 APOC1P1 HSPB3 FTL ZNF286B UBL4B LMNTD1 ISL1 ARHGEF15 NBPF2P CRIPTO3 AC008810.1
AL135745.1 DGKB IL1RAP TMEM191C SEC31A GRTP1 RP11-1060J15.3 ABCA13 RP1-3E10.2 AC109829.2 MEFV PBX1 RP11-109N23.5 AMZ2P1 RP11-64K7.1 ADA2 MZB1 RP11-234B24.6 RP11-572F4.1 RP11-307A17.2 AC007325.1 PIGR TTYH1 EEF1A1P25 CYP8B1
PDE6A FCRL2 RP5-1120P11.4 RP11-599J14.2 NPIPA7 NAT16 SCIMP RP11-615I16.1 N4BP2L2 RERG ZNF563 HSPA8P19 GABRG3 NECTIN4 COG7 GLRXP1 SMPD3 MYCBPAP CABP4 MTCYBP16 ZNF684 TERB1 TRA2A SGSM1 ATP1B4
COG6 BICC1 SEC14L4 C6orf62 ITGA2B IFITM2 GUCA1A FPR2 RPL21P111 VWA5B1 ELF5 CACNB4 SLC68A1 VPS13B NLRP12 PLEKHD1 C8orf76 ARID5B RP11-294O2.1 PABPC1P11 NHSL1 CCDC198 RP11-972L6.2 NBPF17P RPL7P56
AL365202.1 AGAP4 RP1-283E3.4 MYLKP1 IARS2P1 TAPBP LYL1 SRGAP3 SEC22B RP11-345P4.6 RP1-290F12.3 NOS2P3 AGXT AC006386.1 AC012005.1 SDR42E1 RP11-515E23.1 DYNLT2B EEF1GP1 CAGE1 WDR93 CDH12 PRR23C PRSS40A DNASE1L3
RTL10 SLC15A2 RP11-85G20.2 FBXW7 MTCO3P21 FAM153CP FOXL2NB RENBP TMEM105 NDUFA5P9 PIKFYVE CTD-2313J17.3 HACD4 RP11-33B1.1 EIF3EP2 FBXO36 IZUMO2 MYL10 SYK RP1L1 ARSG FTLP2 TLK1 RNF222 SETD4
ACER1 TAS2R4 CTD-2108O9.4 IGSF6 BNIP3P37 SCARF1 RP11-624J6.2 RPL5P24 MKRN9P PSME2P2 RPL5P8 CTTN TBL1XR1 SLC36A3 TOR1AIP2 RPS16P9 HEMGN DMBT1L1 LRRD1 DNAJC16 TTC22 CD300LG KRT42P TCERG1L CASP10
